Organism: Homo sapiens
Source: RegNetwork

Targets (16):
- ATXN1 (ataxin 1)
- DLX5 (distal-less homeobox 5)
- DMPK (DM1 protein kinase)
- HDAC1 (histone deacetylase 1)
- HDAC2 (histone deacetylase 2)
- MBD3 (methyl-CpG binding domain protein 3)
- MSX2 (msh homeobox 2)
- MTA2 (metastasis associated 1 family member 2)
- NCOR1 (nuclear receptor corepressor 1)
- NCOR2 (nuclear receptor corepressor 2)
- PPARD (peroxisome proliferator activated receptor delta)
- RARA (retinoic acid receptor alpha)
- RBBP4 (RB binding protein 4, chromatin remodeling factor)
- RBPJ (recombination signal binding protein for immunoglobulin kappa J region)
- SOX9 (SRY-box transcription factor 9)
- UBE2L6 (ubiquitin conjugating enzyme E2 L6)

Regulator: SPEN (spen family transcriptional repressor)
